Organism: Arabidopsis thaliana
Source: Gene Ontology annotations
Aspect: biological process
Evidence codes: IBA biological aspect of ancestor

Genes annotated directly (1):
- BRK1 (BRICK1): involved in, IBA

Further genes annotated to more specific terms (1):
GRL

GO term: cell motility
Any process involved in the controlled self-propelled movement of a cell that results in translocation of the cell from one place to another.
Identifier: GO:0048870
Synonyms: cell locomotion; movement of a cell
Parent terms: is a cellular process
Child terms with annotated genes: cell migration (1)
